BCKDH synthesizes BCAA-CoA from KIC, KMVA, KIV
Rattus norvegicus, Reactome, Enrichment Map gene sets

Identifier: 10187207
Note: members projected from human orthologs

Genes (4):
Bckdha Bckdhb Dbt Dld
